SP2 (Sp2 transcription factor)
Homo sapiens, ChEA3 tissue library, prostate

Content: genes co-expressed with the factor in samples of this tissue

Co-expressed genes (300):
ATXN2L, POM121, CNOT3, RIPOR1, PROSER1, POLR2A, SETD1A, GSK3A, POM121C, CCNK, SAP130, ZNF865, PRR14, CCDC97, SLC38A12, RARA, GORASP2, TGFB1, RELA, HNRNPUL1, CA5BP1, NUP214, PLAGL2, ZNF384, MED15,
CDC42EP1, SART1, PATL1, PSMF1, CHERP, FOSL1, RAB11B, MRTFA, NDST2, TESK1, SEC14L1, VAC14, BCL9L, PRKACA, C18ORF21, FBRS, TRBV12-4, TAF4, ZNF628, ARAF, FBRSL1, HCFC1, CPSF7, CMIP, CABLES2,
ARMC7, NRSN2, RNF10, EIF3CL, TRBV10-3, RAB7A, KHSRP, ZNF574, TFE3, TRBVA, CORO1C, SH3GL1, NOB1, DSTNP1, MAPK7, NPRL3, ZNF768, MUC7, PNPLA2, SCAF4, GGA3, BRPF3, C11orf24, PCIF1, RAVER1,
FBXL14, MT-ND2, SPATA2, CSNK2A2, CD68, ATN1, PXN, TRBV24-1, ATP6V0C, ALG3, ATP5PF, ASAP1, TRBJ1-2, ACD, ADGRE5, MRPL43, RAB1B, FAM222B, SYVN1, REXO1, ZNF319, ACTN4, UNK, CTDNEP1, RNF4,
FOXA2, SCAMP2, UBALD1, ZNF592, TMEM94, DUSP8P5, DVL3, RHOG, ZNF746, CAMTA2, ATP13A1, TRBV10-1, BORCS8-MEF2B, H2BC7, PPDPF, MT-ND5, RBM22, GPATCH8, IGF2BP2, ZYX, TPP1, GPHN, PRPF8, DHX38, CLPTM1,
CTNS, CDC42EP4, NUP62, GLIS2, CDC27P1, ZC3H3, CIZ1, RTL8B, F8A1, GPS2, ZMIZ2, MAP3K11, TICAM1, GATAD2A, PLBD2, SRGN, TBC1D25, DOHH, ZNF142, TMEM214, PCNX3, GIT1, DMAC2, SUPT6H, TRBV2,
PTPN23, TMEM184B, FKBP1A, CASKIN2, EPB41L1, MTA1, WIZ, FOXJ2, REXO1L2P, FOXK2, KDELR1, FIZ1, CSNK1E, PACS1, POLM, CHMP4B, RPTOR, ZFP91-CNTF, KDELR2, VEZF1, TRBV5-7, MYD88, OXTR, RUSC2, DPAGT1,
CTDP1, ADRA1D, SRCAP, MINK1, HM13, NLGN2, MAP2K7, ABCG4, BRMS1, RTL8A, DCAF15, EIF3C, NCOR2, MROH3P, HGS, TNFRSF1A, ZFP41, SAMD10, HNRNPH3, WFS1, PTBP1, GNAZ, CARD19, CCDC86, CCT4,
ZNF296, MEN1, MED26, ZCCHC14, GIT2, PPARD, PPRC1, CTD-2557P19.4, PCSK1N, ZC3H4, USB1, CTD-2369P2.12, IKBKG, RANBP3, ARHGDIA, PRKCSH, PCGF2, MED25, CDC37, RANBP10, FAM117A, TMEM259, EHD4, R3HDM1, CHRAC1,
U2AF1, TAF15, IPO4, FBXL12, CKAP4, SPRED2, SRP68, DDRGK1, RPRD2, RNF166, NTSR1, AKT1S1, PRRC2A, PIP5K1C, MBD6, MTCL1, MAX, RTL8C, TMEM109, SMARCD1, RNF26, ERCC2, RBM14, GRN, ANKRD52,
ZC3H18, H2AX, GPATCH4, SETD1B, UBA1, BTBD2, LOXL2, AP2A1, PIGT, NCOA6, ENTREP3, AXIN1, BAG3, AC243587.1, HMGN2P5, MAPK1IP1L, LSM12P1, BCL2L2-PABPN1, STRN4, AFAP1, DOT1L, BRD4, MYH9, RPAP1, FOXP4,
G6PD, DUX4L25, MAP3K14, ABR, EPS15L1, INO80, SF3A1, GBX2, MYO1C, SIK3, PRR12, HNRNPM, MGRN1, TRBJ1-1, H2BC21, RAB8A, IER5L, PLEKHM1, SCAF1, RBPMS2, ZNF777, NPLOC4, SH3KBP1, SPINDOC, KLC2
